protein monoubiquitination
Schizosaccharomyces pombe, Gene Ontology annotations

Addition of a single ubiquitin group to a protein.

Identifier: GO:0006513
Synonyms: protein monoubiquitinylation; protein monoubiquitylation
Parent terms: is a protein ubiquitination
Aspect: biological process
Evidence codes: IBA biological aspect of ancestor; IEA electronic annotation

Genes annotated directly (2):
- rhp18 (postreplication repair E3 ubiquitin-protein ligase): involved in, IEA; IBA
- ipa1 (mRNA processing protein): involved in, IBA
